coronary artery disease; mucocutaneous lymph node syndrome
Homo sapiens, Harmonizome dataset GAD Gene-Disease Associations

disease cluster belonging to disease group cardiovascular (Genetic Association Database)

Set type: disease
Association: gene-disease associations curated from genetic association studies
Measurement: genetic association by data aggregation from genome-wide association and other genetic association studies

Genes (9):
FGB, MMP2, HLA-DRB1, MMP13, IL4, MMP12, MMP9, MBL2, MMP3
